Set: microRNA list
Species: Homo sapiens
Database: Enrichr library Enrichr Users Contributed Lists 2020
Set type: gene lists contributed by users
Resource: https://maayanlab.cloud/Enrichr

Genes (225):
CYP19A1, COTL1, CTNNAL1, HOXC11, ACTG1, CPEB3, CRK, CCDC47, SLC7A2, GAPDH, BIRC8, ATF7IP, COX7A2P2, CEBPG, TET3, CCDC74A, CTPS1, AP1G1, APP, HNRNPA0, DTX3, ARHGAP26, FDPS, ABHD16A, ABCF2-H2BK1,
RAD23B, CCNI, ZBTB47, AQP1, VAC14, EIF3M, ADCY1, AK2, CAPN15, PRRC2A, CDK13, ARID4B, LONP2, NBEA, CHD1L, CHMP4C, RTCA, RB1, DPP3, CANX, E2F1, WEE1, AMELY, MYLIP, CDS2,
SLC16A9, ATPAF2, SNRNP200, CKB, RTN3, ARHGEF2, CLDN12, VDAC1, ARPP19, DCBLD2, CYBA, ARHGAP17, MT-CO3, BYSL, CUL4A, AP3S1, AGO2, DHRSX, AXIN1, CCDC74B, SDHA, PRPF8, ZNF598, DR1, FAS,
SLC25A44, HIPK3, DPYSL2, DUSP8, TMX3, CHST14, ATXN1, IL10, AGO1, ANXA11, DENND4B, CKAP2, COX7A2, ZMYND8, CAPNS1, CSDE1, PDAP1, ATP1A1, CDKN1A, SCARF1, ANKHD1-EIF4EBP3, AUP1, TTLL12, RER1, AGAP3,
SH3BP5L, CPD, ACTB, CDK2AP2, AQP4, BTF3, DNAJC14, EIF4G2, ARL9, TIMP3, CHTF8, TRPC5, RNF182, BTRC, CYLD, MARCKSL1, ERBB2, KCTD20, DOK3, CANT1, CBS, VEGFA, CABIN1, AKAP11, CMAS,
NONO, ROCK1, CLN6, ARHGAP5, COG5, CD44, BCOR, ANKRD39, CDCA3, AMELX, NOTCH2, MTF1, ATP11B, ARCN1, CYTH3, HDLBP, CDKN2AIP, ZC3H18, CDKN2A, RUNX1, CCT3, KPNA2, SPRTN, BET1L, ACTN4,
FAT2, CDK4, FRS2, XIAP, COL2A1, CTNS, GNB1, DHX40, SMU1, DERPC, CDC42EP1, DNAJB9, CTNNBL1, ATP11C, SATB1, ATP6V1B2, RAC3, DIAPH1, ANP32CP, HUWE1, SEC63, CD46, MTMR3, TLE4, CBX5,
UROS, ABLIM1, BRD4, DCLRE1B, CLUH, ALKBH6, PPP2R1A, CSE1L, COX6B1, CALM3, DLST, DVL3, SMG1, NTRK3, ABCF2, CYB561D1, ATXN7L3B, ANKHD1, DCP2, CACNG8, RPH3A, MTA2, MT-CO2, SIRPA, ANKRD52,
ANP32A, RDH11, ASCC2, COMMD4, HEATR1, ANP32B, CALR, CCND2, PRC1, ARF3, PELI1, TST, KATNAL1, CPSF7, DCAF11, ATP7A, AREL1, TFG, PITPNB, CALU, TMEM167A, MT-CO1, SIPA1L3, CDC42SE1, CLCN3
